PD230067
Homo sapiens, Probes & Drugs

Targets (10):
- ATM (ATM serine/threonine kinase): biochemical pActivity 4.65
- FFP: biochemical pActivity 4.25
- HTT (huntingtin): biochemical pActivity 5.45
- LMNA (lamin A/C): biochemical pActivity 5.2
- MAPK1 (mitogen-activated protein kinase 1): biochemical pActivity 4.5
- MAPT (microtubule associated protein tau): biochemical pActivity 5.12
- MITF (melanocyte inducing transcription factor): cellular pActivity 5.5
- NSD2 (nuclear receptor binding SET domain protein 2): biochemical pActivity 4.72
- RORC (RAR related orphan receptor C): biochemical pActivity 6.08
- TGR: biochemical pActivity 4.35
